# usp (ultraspiracle)

Organism: Drosophila melanogaster
Source: ChIP-Atlas target genes
Method: ChIP-seq peaks within 1 kb of the transcription start site, averaged over public experiments; at most 1,000 genes are listed

Genes ranked by mean peak score (29):
ORY, ftz, Hsp70Bb, Hsp70Ba, v, Hsp70Bbb, Hsp70Bc, CG43861, eIF2Bbeta, Ugalt, Tcs5, CHMP2B, CG12581, CG14100, PNPase, Gprk2, Trp1, CG5757, CG5098, Pex11, CG8320, Ptpmeg2, RpL32, CG7943, JYalpha,
Hsp27, ph-p, CG17698, CG9663
